sulfate transmembrane transport
Escherichia coli K-12, Gene Ontology annotations

The directed movement of sulfate across a membrane.

Identifier: GO:1902358
Synonyms: sulphate transport
Parent terms: is a inorganic anion transport; is a transmembrane transport; is a sulfur compound transport
Aspect: biological process
Evidence codes: IBA biological aspect of ancestor; IDA direct assay; IEA electronic annotation; ISO sequence orthology; NAS non-traceable author statement

Genes annotated directly (7):
- cysA (sulfate/thiosulfate ABC transporter ATP binding subunit): involved in, NAS PMID:7608089; IEA; IBA
- cysP (thiosulfate/sulfate ABC transporter periplasmic binding protein CysP): involved in, NAS PMID:7608089; IEA
- cysU (sulfate/thiosulfate ABC transporter inner membrane subunit CysU): involved in, NAS PMID:7608089; IEA
- cysW (sulfate/thiosulfate ABC transporter inner membrane subunit CysW): involved in, NAS PMID:7608089; IEA
- cysZ (sulfate:H(+) symporter): involved in, IDA PMID:24657232; IEA
- dauA (aerobic C4-dicarboxylate transporter DauA): involved in, IEA
- sbp (sulfate/thiosulfate ABC transporter periplasmic binding protein Sbp): involved in, NAS PMID:7608089; IEA; ISO PMID:3158524

Complexes and other annotated entities (2):
- Sulfate/thiosulfate ABC transporter complex, cypP variant: involved in, NAS PMID:7608089
- Sulfate/thiosulfate ABC transporter complex, sbp variant: involved in, NAS PMID:7608089
